Organism: Xenopus tropicalis
Source: Gene Ontology annotations
Aspect: biological process
Evidence codes: IBA biological aspect of ancestor; ISS sequence or structural similarity

Genes annotated directly (2):
- rabl3 (RAB, member of RAS oncogene family-like 3): acts upstream of or within, ISS
- axl (AXL receptor tyrosine kinase): involved in, IBA

GO term: natural killer cell differentiation
The process in which a relatively unspecialized cell acquires the specialized features of a natural killer cell.
Identifier: GO:0001779
Synonyms: NK cell differentiation
Parent terms: is a lymphocyte differentiation; is a natural killer cell activation
